Compound: MEGESTROL ACETATE
Species: Homo sapiens
Database: DGIdb

Targets (9):
- ABCB1 (ATP binding cassette subfamily B member 1): NCI
- AR (androgen receptor): DTC
- ESR1 (estrogen receptor 1): TEND, TdgClinicalTrial
- IL15 (interleukin 15): NCI
- IL2RA (interleukin 2 receptor subunit alpha): NCI
- KLK3 (kallikrein related peptidase 3): NCI
- NFE2L2 (NFE2 like bZIP transcription factor 2): DTC
- NPSR1 (neuropeptide S receptor 1): DTC
- PGR (progesterone receptor): agonist; ChEMBL, ClearityFoundationBiomarkers, TEND, TTD, TdgClinicalTrial
